Organism: Homo sapiens
Source: Harmonizome dataset PFOCR Pathway Figure Associations 2024
Set type: pathway
Association: protein-pathway associations extracted from figures in published literature
Measurement: association by literature curation

Genes (7):
- EGR1 (early growth response 1)
- HIF1A (hypoxia inducible factor 1 subunit alpha)
- HLF (HLF transcription factor, PAR bZIP family member)
- MPG (N-methylpurine DNA glycosylase)
- NEIL1 (nei like DNA glycosylase 1)
- OGG1 (8-oxoguanine DNA glycosylase)
- TG (thyroglobulin)

Gene set: PMC2587278__F1
Oxidative and alkylation DNA damage is effectively repaired by the DNA BER pathway (Pathway Figure Optical Character Recognition, )
Study: PMC2587278
Link: https://pfocr.wikipathways.org/figures/PMC2587278__F1.html
